Organism: Homo sapiens
Source: ChEA3 tissue library, urinary
Content: genes co-expressed with the factor in samples of this tissue

Co-expressed genes (300):
DNAJC28, HUNK, EPCIP, PRDM15, AP000295.9, C21orf140, BACH1, LCA5L, SETD4, TMPRSS3, USP16, AP000322.53, CH507-396I9.3, S100B, RWDD2B, NCAM2, SSR4P1, ITSN1, PIGP, DSCAM, KCNE1, SYNJ1, LOC102723475, VPS26C, GAPDHP16,
IGSF5, OLIG1, CH507-9B2.9, AP001506.1, POLR2CP1, CLDN14, AP000275.65, DSCR8, USP25, IFNAR1, RSPH1, SLC5A3, SH3BGR, EVA1C, YBEY, PDE9A, SMIM11B, DSTNP1, IL10RB, GRIK1, SMIM11, MAP3K7CL, CH507-9B2.1, JAM2, UBASH3A,
ABCG1, RBMX2P1, TTC3P1, DYRK1A, CHODL, KCNE2, SNX19P3, RBM11, LTN1, LRRC3, HEMK2, MSANTD2, DIP2A, PRMT2, GET1, KRTAP26-1, PCBP3, IFNAR2, FAM3B, TRAPPC10, TRPM2, C21orf91, TMEM50B, CH507-9B2.4, CYYR1,
PCP4, IFNGR2, MRPL39, SPATA20P1, DOP1B, HLCS, TCP10L, ADARB1, EXOSC3, NEK4P1, KRTAP27-1, ETS2, MTRES1, RPS26P5, RBPMSLP, ICOSLG, MORC3, HSF2BP, WDR4, RP11-432N13.2, RPSAP64, NRIP1, POFUT2, CH507-9B2.5, SRSF9P1,
BACE2, HSPA13, MCM3AP, SCAF4, SIM2, AGPAT3, SPATC1L, TEKT4P2, CBR3, C2CD2, LLPHP2, ZBTB21, SON, SOD1P3, KRTAP13-6P, UMODL1, MIS18A, DONSON, CLIC6, BTG3, RPL12P9, TIMM9P2, PSMG1, OLIG2, RP11-305O4.2,
RIMKLBP1, GAPDHP14, METTL21AP1, CBR1, KCNJ15, ERG, RPS26P4, PDXK, DNMT3L, ITGB2, CCT8P1, FDX1P2, SUMO3, PWP2, PAXBP1, GABPA, FBXW11, ATP5MFP1, SLC19A1, EXOSC3P1, MEMO1, DSCR4, BRWD1, TMPRSS2, PCBP2P1,
ABCC13, RIPPLY3, C21orf58, NLK, RPL18AP2, HMGN1P2, CLDN8, UBE2G2, URB1, PTTG1IP, RP11-51E20.1, CFAP298, KRTAP8-2P, AF165138.7, BTF3P12, CFAP410, ERLEC1P1, SLX9, TEKT4, AL356585.1, AL356585.2, RNGTTP1, AP000275.64, RPS5P2, RPS9P1,
AF121897.4, NCSTNP1, USF1P1, MTCYBP21, PCNT, ANKRD34C, TIMM9, RP11-252I14.2, GATD3, SNRPGP4, MRPL51P2, CRYZL1, POLR2C, ADAMTS5, RP11-382J24.2, AIRE, AC004022.8, RP11-2H8.3, BP-2171C21.6, RRP1, NDE1P2, HMGN1P36, MAPK6P3, RCAN1, RP11-63A23.2,
FBXW11P1, TIAM1, RIMKLB, RIMKLBP2, CHAF1B, KRTAP22-2, BTF3P6, CH507-9B2.3, PCDHA12, AL354822.1, CH507-152C13.3, SLC25A15P5, BP-21201H5.1, RP11-718M20.5, DPRXP5, SAMSN1, RPL3P1, UBE2A, RP11-438N5.2, VDAC2P1, MRAP, SLC37A1, KRTAP20-1, H2AZP1, MRPS6,
PSMD4P1, THUMPD1P1, TCP10L3, KRTAP19-8, LOC102724594, AP000563.2, SNRPGP13, KRTAP11-1, RPL34P3, TSPEAR, RPS20P1, THUMPD1, TMEM97P1, ADAMTS1, AC019181.3, PPM1D, KRTAP7-1, KRAS, TCP10L2, RPL37P3, EIF4A1P8, MAPK6P2, AP001425.14, H2AZP3, RPS5P3,
MTND5P1, U2AF1, RPL23P2, RPL39P40, MYL6P1, RP11-139E19.2, SLC6A6P1, PODNL1, TPTE, RP11-454L9.2, KRTAP19-6, AL662852.1, AL929561.1, BX248413.1, CR388407.1, CR547123.1, CR933783.1, KRTAP25-1, RNF6P1, KRTAP20-3, KRTAP20-4, KRTAP6-3, MTND6P21, CYCSP41, AP000244.11,
KRTAP6-1, KRTAP21-3, TUBAP1, H2BC1, PPP1R2P2, ZNF299P, RPL37P4, TTC3, TUBA3C, RP11-215G15.4, APP, KRTAP24-1, LIPI, KRTAP20-2, SNTN, DEFB123, PRM1, RP11-340I6.6, RP11-520B13.8, TFF3, AP000705.6, BNIP3P37, BX072566.1, TNP1, CETN1

Transcription factor: PKNOX1 (PBX/knotted 1 homeobox 1)
